pleomorphic xanthoastrocytoma
Xenopus laevis, Alliance of Genome Resources disease annotations

A low grade glioma that is characterized by pleomorphic and lipidized cells expressing GFAP often surrounded by a reticulin network and eosinophilic granular bodies.

Identifier: DOID:4852
Synonyms: Pleomorphic Xantho-astrocytoma; PXA
Parent terms: is a low grade glioma
Evidence codes: IEA electronic annotation

Associated genes (4):
- braf.L (B-Raf proto-oncogene, serine/threonine kinase L homeolog): implicated via orthology, IEA based on BRAF (Hsa)
- braf.S (B-Raf proto-oncogene, serine/threonine kinase S homeolog): implicated via orthology, IEA based on BRAF (Hsa)
- tsc1.L (TSC complex subunit 1 L homeolog): marker via orthology, IEA based on TSC1 (Hsa)
- tsc1.S (TSC complex subunit 1 S homeolog): marker via orthology, IEA based on TSC1 (Hsa)
